cytoplasmic U snRNP body
Drosophila melanogaster, Gene Ontology annotations

A focus in the cytoplasm that contains uridine-rich small nuclear ribonucleoproteins (U snRNPs) and essential snRNP assembly factors. These U bodies are invariably found in association with P bodies.

Identifier: GO:0071254
Synonyms: U body; U-body
Parent terms: is a cytoplasmic ribonucleoprotein granule
Aspect: cellular component
Evidence codes: IBA biological aspect of ancestor; IC inferred by curator; IDA direct assay; IEA electronic annotation

Genes annotated directly (35):
- Gem3 (Gemin 3): is active in, IDA PMID:20452345; IC PMID:30563832 | located in, IDA PMID:21939654; IEA
- snRNA:U1:95Cc (small nuclear RNA U1 at 95C c): located in, IDA PMID:17595295
- snRNA:U4:38AB (small nuclear RNA U4 at 38AB): located in, IDA PMID:17595295
- snRNA:U2:34ABa (small nuclear RNA U2 at 34AB a): located in, IDA PMID:17595295; IDA PMID:21939654
- snRNA:U2:34ABc (small nuclear RNA U2 at 34AB c): located in, IDA PMID:17595295; IDA PMID:21939654
- Lsm10 (Lsm10): is active in, IBA | located in, IDA PMID:17595295
- snRNA:U1:21D (small nuclear RNA U1 at 21D): located in, IDA PMID:17595295
- snRNA:U6:96Aa (small nuclear RNA U6 at 96A a): located in, IDA PMID:17595295
- snRNA:U4:25F (small nuclear RNA U4 at 25F): located in, IDA PMID:17595295
- snRNA:U4:39B (small nuclear RNA U4 at 39B): located in, IDA PMID:17595295
- snRNA:U5:14B (small nuclear RNA U5 at 14B): located in, IDA PMID:17595295
- snRNA:U2:38ABb (small nuclear RNA U2 at 38AB b): located in, IDA PMID:17595295; IDA PMID:21939654
- snRNA:U7 (small nuclear RNA U7): located in, IDA PMID:17595295
- snRNA:U5:38ABa (small nuclear RNA U5 at 38AB a): located in, IDA PMID:17595295
- snRNA:U1:95Ca (small nuclear RNA U1 at 95C a): located in, IDA PMID:17595295
- snRNA:U5:35D (small nuclear RNA U5 at 35D): located in, IDA PMID:17595295
- Lsm11 (Lsm11): located in, IDA PMID:17595295; IDA PMID:21939654
- rig (rigor mortis): is active in, IDA PMID:20452345; IC PMID:30563832 | located in, IDA PMID:21939654; IEA
- snRNA:U5:63BC (small nuclear RNA U5 at 63BC): located in, IDA PMID:17595295
- snRNA:U5:34A (small nuclear RNA U5 at 34A): located in, IDA PMID:17595295
- Gem2 (Gemin 2): is active in, IDA PMID:20452345; IC PMID:30563832 | located in, IDA PMID:21939654; IEA
- snRNA:U6:96Ab (small nuclear RNA U6 at 96A b): located in, IDA PMID:17595295
- snRNA:U5:23D (small nuclear RNA U5 at 23D): located in, IDA PMID:17595295
- Gem4b (Gemin 4b): is active in, IC PMID:30563832
- Smn (survival motor neuron): is active in, IC PMID:30563832 | located in, IDA PMID:17595295; IDA (part of invertebrate nurse cell; part of oocyte) PMID:19464282; IDA PMID:21939654; IEA
- Gem4c (Gemin 4c): is active in, IC PMID:30563832
- snRNA:U2:34ABb (small nuclear RNA U2 at 34AB b): located in, IDA PMID:17595295; IDA PMID:21939654
- snRNA:U1:95Cb (small nuclear RNA U1 at 95C b): located in, IDA PMID:17595295
- snRNA:U2:14B (small nuclear RNA U2 at 14B): located in, IDA PMID:17595295; IDA PMID:21939654
- snRNA:U5:38ABb (small nuclear RNA U5 at 38AB b): located in, IDA PMID:17595295
- snRNA:U2:38ABa (small nuclear RNA U2 at 38AB a): located in, IDA PMID:17595295; IDA PMID:21939654
- Snup (Snurportin): located in, IEA | part of, IDA PMID:23885126
- Glos (Gaulos): is active in, IC PMID:30563832
- snRNA:U1:82Eb (small nuclear RNA U1 at 82Eb): located in, IDA PMID:17595295
- snRNA:U6:96Ac (small nuclear RNA U6 at 96A c): located in, IDA PMID:17595295
